Organism: Mus musculus
Source: Gene Ontology annotations (part 4 of 7)
Aspect: cellular component
Further genes annotated only to more specific terms: 5237
Evidence codes: EXP inferred from experiment; HDA high-throughput direct assay; IBA biological aspect of ancestor; IC inferred by curator; IDA direct assay; IEA electronic annotation; IGI genetic interaction; IMP mutant phenotype; IPI physical interaction; ISA sequence alignment; ISO sequence orthology; ISS sequence or structural similarity; NAS non-traceable author statement; TAS traceable author statement

Genes annotated directly, continued:
- Actg2: located in, ISS (part of mesenchymal stem cell)
- Mettl13: located in, IDA PMID:27659353; IEA; ISO
- Piwil4: located in, IDA PMID:18922463; EXP PMID:19465913; EXP PMID:19584108; IEA; 1 more
- Liat1: located in, EXP PMID:33443146; IEA; ISO
- Spag9: is active in, IBA | located in, EXP PMID:12391307; IDA PMID:15767678; EXP PMID:19056739; IEA
- Dmrt1: located in, IDA (part of female germ cell; part of germ cell of ovary) PMID:21621532
- Mtmr2: is active in, IBA | located in, IDA (part of myelinating Schwann cell) PMID:12837694; EXP PMID:14530412; IDA PMID:16399794; EXP PMID:23297362; 2 more
- Plcb1 (phospholipase C, beta 1): is active in, IBA | located in, IDA PMID:15849202; IDA PMID:17725492; ISS; IEA; 1 more
- Lncbate1: is active in, IDA PMID:25921091
- Sugt1: located in, IDA (part of myoblast) PMID:32483152; IEA
- AY074887: located in, IDA PMID:16963447
- 9630013A20Rik: located in, IDA PMID:28041882
- Rnf4: located in, IDA (part of dorsal root ganglion) PMID:10822263; ISS; IEA; ISO
- Ufl1: located in, IDA PMID:20531390; ISS; IEA; ISO
- Wwox: located in, EXP PMID:19366691; ISS; IEA; ISO
- Csad: is active in, IBA | located in, ISS; ISO; IEA
- Nme8: located in, IDA (part of spermatid; existence overlaps spermatogenesis) PMID:12909633; IEA; ISO
- Actl7b: is active in, IBA | located in, IDA (part of spermatid) PMID:12672658
- Cab39: located in, IC PMID:18854309; IEA; ISO
- Ncf4: is active in, IBA | located in, IDA PMID:15850784; IEA
- Cebpb: located in, IDA PMID:11684016; IDA PMID:15870285; IEA; ISO
- Drc4: located in, EXP PMID:11751847; IDA PMID:21659505; IEA
- Gemin2: located in, IDA PMID:11181573; IEA
- Ranbp10: is active in, IBA | located in, IDA (part of megakaryocyte) PMID:18347012; IEA
- Msrb1 (methionine sulfoxide reductase B1): located in, IDA PMID:14699060; IEA
- Esrrb: located in, IDA PMID:18472334; IEA
- Abca7: located in, IDA (part of microglial cell) PMID:27472885; IEA; ISO
- Nedd4: is active in, IBA | located in, IDA (part of T-helper 1 cell) PMID:14973438; EXP PMID:9182527; IEA; ISO
- Oog1: is active in, IBA | located in, IDA (part of 1-cell stage embryo) PMID:12890732; IDA (part of 2-cell stage embryo) PMID:12890732; IDA (part of 4-8 cell stage embryo) PMID:12890732; IDA (part of germ cell of ovary) PMID:12890732; 1 more
- Smyd1: located in, IDA PMID:11923873; IEA
- Mcoln3 (mucolipin 3): located in, IDA PMID:12403827
- Nefl: located in, IDA PMID:11034913
- Acy3: located in, IDA PMID:14656720; IEA; ISO
- Npm1: is active in, IBA | located in, IDA PMID:16648475; ISS; IEA; ISO
- Rps26: located in, NAS PMID:25901680; EXP PMID:36517592; IEA
- Gck: located in, EXP PMID:24187134; IEA; ISO
- Rplp0: located in, IDA PMID:29431742; IDA PMID:36517592; NAS PMID:36517592; ISS; 2 more
- Elf5: located in, IDA PMID:16469767; IDA PMID:24190884
- Rpgr: is active in, IBA | located in, IDA PMID:11104772
- Hdac8: located in, TAS PMID:12711221; ISS; IEA; ISO
- Apbb2: is active in, IBA | located in, IDA PMID:15629131; IEA
- Ngly1 (N-glycanase 1): located in, IDA PMID:15358861; IEA; ISO
- Rpl8: located in, IDA PMID:36517592; NAS PMID:36517592; IEA; ISO
- Sox2: located in, IDA (part of trophectoderm) PMID:12514105; EXP PMID:19349578; IDA PMID:9512512; IEA; 1 more
- Zfpm2: located in, IDA (part of spermatid) PMID:12213678
- Def6: is active in, IBA | located in, EXP PMID:12648457; IEA; ISO
- Hsf3: located in, IDA PMID:19864465; IEA
- Aif1: located in, IDA PMID:10934045; IDA (part of microglial cell) PMID:14756805; ISO; IEA
- Dab2 (disabled 2, mitogen-responsive phosphoprotein): is active in, IBA | located in, IDA PMID:11104669; IEA
- Mdfic: is active in, IBA | located in, IDA PMID:15207726; ISS; IEA; ISO
- Sik1: is active in, IBA | located in, IDA PMID:12200423; IDA PMID:15177563; IDA PMID:16817901; IEA; 1 more
- Map3k4 (mitogen-activated protein kinase kinase kinase 4): located in, IDA PMID:16157600; IEA; ISO
- Ddc: is active in, IBA | located in, IDA PMID:23010799
- Flt4: located in, EXP PMID:20445537; IEA; ISO
- Ins2 (insulin II): located in, IDA (part of type B pancreatic cell; part of pancreas) PMID:15793245
- Dgkh: located in, IDA PMID:27643686; ISO; IEA
- Tamalin: located in, ISO PMID:11850456
- Hebp2: is active in, IBA | located in, IDA PMID:10640688; ISS; IEA; ISO
- Pla2g6 (phospholipase A2, group VI): located in, EXP PMID:11563837; IEA; ISO
- Tnfaip8l2: is active in, IBA | located in, IDA (part of T cell; part of spleen germinal center) PMID:20663561; IDA (part of regulatory T cell) PMID:21963221; ISS; IEA; 1 more
- E2f1: located in, IDA PMID:8918469
- Ptk2: located in, EXP PMID:18206965; IEA; ISO
- Neurl1a: located in, IDA PMID:11481456; IDA PMID:11997106; ISO PMID:11585928
- Myh9: is active in, IBA | located in, IDA (part of blood cell) PMID:15177565; IDA PMID:15292239; IDA (part of mature neutrophil) PMID:15555549; IDA (part of megakaryocyte) PMID:15555549; 4 more
- Alb: located in, IDA PMID:11197537; IDA (part of endodermal cell; part of foregut diverticulum endoderm) PMID:15576401; IDA PMID:16880525; IDA PMID:8607965
- Trim11: is active in, IBA; ISO | located in, IDA PMID:11331580; IDA PMID:18628401; IEA; ISO
- Neil2: located in, IDA PMID:15725623
- Ccn4: located in, IMP PMID:28496206
- Top1: located in, IDA (part of CNS neuron (sensu Vertebrata); part of hypothalamus) PMID:16261531; IDA (part of CNS neuron (sensu Vertebrata); part of cerebral cortex) PMID:16261531; IDA (part of Purkinje cell; part of cerebellum Purkinje cell layer) PMID:16261531; IDA (part of pyramidal neuron; part of hippocampus CA1) PMID:16261531; 1 more
- Dnah5: located in, IDA PMID:29916806; IEA; ISO PMID:29916806
- Mtmr9: is active in, IBA | located in, EXP PMID:24591580; IEA; ISO
- Brca1: located in, IDA PMID:11172592; ISS; IEA; ISO
- Zc3hav1: located in, EXP PMID:23776219; ISS; IEA; ISO; 1 more
- Pik3ap1: located in, IDA PMID:11163197; IEA
- Mta3: located in, IDA PMID:11483358; IEA
- Bnc1: located in, IDA (part of basal cell of epidermis; part of epidermis) PMID:9810705; IEA
- Atxn2 (ataxin 2): located in, IDA (part of Purkinje cell) PMID:10973246; IEA; ISO; ISO PMID:10973246
- Pitx2: located in, IDA PMID:19531352; EXP PMID:20019746; IEA
- Crygb: located in, IDA PMID:12426373
- Rpl3: located in, IDA PMID:36517592; IEA; ISO
- Mbd1: located in, IDA PMID:17546630
- Crem: located in, IDA PMID:23443664; IEA
- Syncrip: located in, IDA PMID:10734137; IEA; ISO
- Scarb1: located in, IDA (part of bone marrow macrophage) PMID:21481393
- Maz: located in, IDA PMID:11527412
- Vash2: is active in, IBA | located in, IEA; ISS; ISO PMID:19204325
- Ptges: located in, IDA (part of epidermal cell; part of ductus deferens) PMID:12021206
- Atat1: located in, EXP PMID:23275437; IEA
- Ube4b (ubiquitination factor E4B): is active in, IBA | located in, EXP PMID:11435423; EXP PMID:11770485; IDA PMID:12504083; IEA; 1 more
- Lin28a: is active in, IBA | located in, IDA PMID:12798299; IDA PMID:17473174; IDA PMID:18604195; ISS; 4 more
- Rhobtb3: is active in, IBA | located in, IDA PMID:22709582; IEA
- Otud3: located in, EXP PMID:35675826; IEA; ISO; ISO PMID:26280536
- Tsc22d3: located in, EXP PMID:20124407; IDA PMID:20124407; IEA
- Myod1 (myogenic differentiation 1): located in, IDA PMID:19319192
- Wdfy3: located in, IDA PMID:15342963; IEA; ISO; ISO PMID:15292400
- Iqgap3: located in, IDA (part of mammary gland epithelial cell) PMID:18604197
- Sohlh1: located in, IDA PMID:16690745; IDA (part of oocyte; part of ovary primordial follicle) PMID:18753606; IDA (part of oocyte; part of ovary primary follicle) PMID:18753606; IDA (part of oocyte; part of ovary secondary follicle) PMID:18753606; 2 more
- Rpl30: located in, IDA PMID:36517592; NAS PMID:36517592; IEA; ISO
- Prkx: located in, IDA PMID:21684272; IEA; ISO
- Mkln1: is active in, IBA | located in, IDA PMID:21586270; EXP PMID:9724633; IEA; ISO
- Apbb1: is active in, IBA; ISO | located in, IDA PMID:17121854; IEA; ISO
- Rb1cc1: located in, ISS; IEA; ISO; ISS PMID:11207567
- Slc18a3: located in, IDA (part of brush cell of tracheobronchial tree) PMID:21606356
- Mael: located in, IDA (part of spermatocyte; part of testis) PMID:16787967; IDA (part of spermatid; part of testis) PMID:16787967; IDA (part of spermatocyte) PMID:18694567; EXP PMID:20011505; 1 more
- Etf1: located in, NAS PMID:16777602; ISS; IEA; ISO
- Rb1 (RB transcriptional corepressor 1): located in, IDA PMID:36689330; IEA
- Zpr1: is active in, IBA | located in, IDA PMID:8650580; IEA; ISO
- Tsacc: is active in, IBA | located in, IDA (part of spermatid; part of testis) PMID:20829357
- Atoh8: located in, IDA PMID:24186058; IEA
- Nsfl1c: located in, NAS PMID:14988733
- Rps21: located in, NAS PMID:25901680; EXP PMID:36517592; IEA
- Mustn1: located in, EXP PMID:38458566; IEA
- Prox1: located in, IDA PMID:11850194; IEA; ISO
- Nnat: is active in, IBA | located in, IDA (part of type B pancreatic cell; part of pancreas) PMID:15793245; ISO
- Ldlrap1: located in, IDA PMID:17727637; IEA
- Lnx1: is active in, IBA | located in, IDA PMID:11782429; IEA
- Cry2: is active in, IBA | located in, EXP PMID:11779462; IEA
- Rpl21: located in, IDA PMID:36517592; NAS PMID:36517592; IEA
- Cask (calcium/calmodulin dependent serine protein kinase): located in, IDA PMID:18664494; ISS; IEA; ISO | part of, IDA PMID:18664494
- Dusp26 (dual specificity phosphatase 26): is active in, IBA | located in, IEA; ISO; ISS PMID:18385140
- Lztfl1: is active in, IPI with Ift27 PMID:34023333; IBA | located in, IDA PMID:34023333; IDA (part of spermatocyte) PMID:34023333; IDA (part of spermatid) PMID:34023333; IEA
- Nr1i3: located in, IDA PMID:17904126; IEA
- Atf2: located in, IDA PMID:41570820; ISS; IEA; ISO
- Txn1: located in, IDA PMID:11213470; IEA; ISO
- Lep: located in, IDA PMID:11387233
- Cdk2ap2: is active in, IBA | located in, IDA PMID:12944431; IEA; ISO
- Fau: located in, NAS PMID:25901680; EXP PMID:36517592; IEA; ISO
- Cdc42ep5: is active in, IBA | located in, IDA PMID:10490598; IDA PMID:11035016; IEA; ISO
- Sftpb: located in, IDA PMID:24191021; IDA (part of epithelial cell; part of left lung rudiment epithelium) PMID:8813084; IDA (part of epithelial cell; part of right lung rudiment epithelium) PMID:8813084; IDA (part of epithelial cell; part of main bronchus epithelium) PMID:8813084; 1 more
- Spag16: located in, EXP PMID:12391165; IDA (part of spermatocyte; part of testis) PMID:15328412; IDA (part of male germ cell) PMID:16382026; IDA (part of testis) PMID:15328412; 1 more
- Tdrd1: located in, IDA PMID:14550528; IDA (part of germ line cell) PMID:17141210; EXP PMID:20439430; IEA
- Zfp322a: located in, IDA PMID:24550733; IEA; ISO
- Btk: is active in, IEA; ISO | located in, IDA PMID:11007757; EXP PMID:11120822; IEA; ISO
- Gipc1: located in, IDA PMID:16819522; ISS; IEA; ISO
- Trpv2: located in, EXP PMID:10559903; IEA
- Fth1: is active in, IBA | located in, EXP PMID:25327288; IEA; ISO
- Dguok: is active in, IBA | located in, IDA PMID:10455141; IEA
- Septin4: located in, EXP PMID:12581152; EXP PMID:17546647; IDA PMID:20181826; IEA
- Pdcl3: is active in, IBA | located in, IDA PMID:27496612; IEA; ISO; ISS PMID:15371430
- Vps4a: is active in, IBA | located in, IDA PMID:12594041; IEA; ISO
- Kpna4: is active in, IEA; ISO | located in, IEA; ISS
- Mov10: located in, EXP PMID:28662698; IEA
- Ate1: is active in, IBA; ISO | located in, IDA PMID:16002466; EXP PMID:33443146; EXP PMID:9858543; IEA; 1 more
- Atp1b2: located in, IDA (part of blastoderm cell; part of compacted morula) PMID:10859164; IDA (part of blastoderm cell; part of trophectoderm) PMID:10859164
- Atxn3: located in, IDA (part of brain) PMID:17626202; IDA PMID:18353661; IDA (part of fibroblast) PMID:19843543; IDA PMID:20347968
- Hspa5: is active in, IBA | located in, EXP PMID:21992152; IEA; ISO
- Bad: located in, IDA PMID:11146504; IDA PMID:21546903; IDA PMID:21716255; IEA
- Smcr8: located in, IDA PMID:27617292; NAS PMID:27617292; IEA; ISO
- Papolb: located in, IDA PMID:11087630; IDA PMID:11150526; IDA PMID:18325338; IEA
- Plcg1 (phospholipase C, gamma 1): located in, ISO PMID:15702972
- Pycard: located in, EXP PMID:11139337; NAS PMID:20351693; EXP PMID:21892172; EXP PMID:22555457; 5 more
- Kcnn1: located in, IDA PMID:16055520
- Mlxip (MLX interacting protein): located in, EXP PMID:11073985; IDA PMID:12446771; IEA; ISO
- Stat5b: is active in, IBA | located in, IDA PMID:12634107; IDA PMID:20639532; IEA; ISO
- Hspa8: is active in, IBA; ISO | located in, IDA PMID:26581985; ISS; IEA
- Anp32e: located in, IDA (part of granule cell; part of cerebellum granule cell layer) PMID:11430900; IEA
- Bloc1s4: located in, IDA PMID:12576321; IEA
- Spmip5: located in, EXP PMID:25609838; IEA; ISO
- Pou2f2: located in, EXP PMID:17285328; IEA
- C9orf72 (C9orf72, member of C9orf72-SMCR8 complex): located in, IDA PMID:24549040; IDA PMID:26408000; IDA PMID:27476503; IDA PMID:27617292; 3 more
- Sun1: located in, IDA PMID:12036294
- Adprs: located in, EXP PMID:16278211; IDA PMID:24191052; IEA; ISO
- Klhl31: is active in, IBA | located in, IDA PMID:18719355; IEA; ISO
- Dzip1: is active in, IMP PMID:23955340; IBA | located in, EXP PMID:15081113; IDA (part of mesenchymal stem cell) PMID:23955340; IEA; ISO
- Trim7: is active in, IBA; ISO | located in, IDA PMID:11331580; ISS; IEA; ISO
- Eya2: located in, IDA PMID:11700312; IEA; ISO
- Nit1 (nitrilase 1): located in, IDA PMID:28373563; IEA
- Trappc13: located in, NAS PMID:27066478
- Slbp: is active in, IBA | located in, IDA PMID:15358832; NAS PMID:23286197; ISS; IEA; 1 more
- Stub1: is active in, IBA | located in, EXP PMID:11435423; IDA (part of cerebral cortex; part of hippocampal formation; part of hypothalamus; part of Purkinje cell; part of choroid plexus) PMID:19953350; ISS; IEA; 2 more
- Atg5: located in, IDA PMID:11266458; IDA (part of germ line stem cell) PMID:11266458; IEA; ISO
- Aldh1a3: located in, IDA (part of otocyst) PMID:16615129; IEA; ISO
- Anxa1: is active in, IBA | located in, IDA PMID:18802107; EXP PMID:21245195; IEA; ISO
- Stx19: located in, EXP PMID:16420529; IEA
- Upf1: is active in, IBA | located in, EXP PMID:27149095; IEA; ISO
- Aire: located in, IDA (part of fibroblast) PMID:11156688; IDA (part of ovary) PMID:11156688; IDA (part of collecting duct) PMID:11156688; IEA; 1 more
- Srebf1: located in, IDA PMID:16100574; IDA PMID:21459323
- Nlrp5 (NLR family, pyrin domain containing 5): located in, EXP PMID:14670992; IDA (part of oocyte) PMID:20830304; IDA PMID:28992324; IDA PMID:31575650; 3 more
- Atg9a: located in, IDA PMID:15755735
- Aamdc (adipogenesis associated Mth938 domain containing): is active in, IBA | located in, IDA PMID:21622130; IEA
- Prmt1: is active in, ISO | located in, EXP PMID:19858291; ISS; IEA; ISO
- Krt2: located in, IDA PMID:24751727; ISS; IEA; ISO
- Klc3: is active in, IBA | located in, IDA PMID:16018997
- Egr2: located in, IDA PMID:17938205
- Pyroxd1: located in, IDA PMID:30345904; IEA
- Ighe: is active in, IDA PMID:28923960
- Sh2b2 (SH2B adaptor protein 2): located in, IEA; ISO; ISS PMID:9989826
- Tex15: located in, EXP PMID:18283110; IDA PMID:32381626; IEA
- Mmp28: located in, IDA (part of club cell; part of lung epithelium) PMID:19265166
- Sertm2: located in, EXP PMID:40108405; IDA PMID:40108406; IEA; ISO
- Nubp2: located in, EXP PMID:23807208; IEA; ISO
- Bfsp1: is active in, IBA | located in, IDA PMID:12835653; IDA PMID:19029034; EXP PMID:27559293; IEA; 1 more
- Celf1 (CUGBP, Elav-like family member 1): is active in, IBA | located in, TAS PMID:11158314; IDA (part of spermatid; part of testis) PMID:17130239; IDA (part of heart) PMID:19075228; IDA (part of heart) PMID:28350193; 1 more
- Carmil2: located in, IDA PMID:23793062; ISS; IEA; ISO
- Pip5kl1: located in, EXP PMID:14701839; IEA
- Lasp1: located in, IDA PMID:15465019; IEA; ISO
- Cry1: is active in, IBA | located in, EXP PMID:11779462; IEA
- Vgll2: located in, IDA (part of myoblast) PMID:12376544
- Stx4a: located in, IDA PMID:12832401
- Gys1: is active in, IBA | located in, IDA PMID:17908927
- Aifm2 (apoptosis-inducing factor, mitochondrion-associated 2): is active in, IBA | located in, IDA PMID:26689472; ISO; IEA
- Inpp4b: located in, EXP PMID:16631325; IEA
- Per2: is active in, IBA | located in, IDA PMID:11889036; IDA PMID:15689618; IDA PMID:22208286; IEA; 1 more
- Bcar1: is active in, IBA | located in, EXP PMID:22801373; ISS; IEA; ISO
- Adss1: is active in, IBA | located in, IDA PMID:1939273; IEA; ISO
- Cdkn1a: located in, IDA (part of mammary gland) PMID:11254359; IDA PMID:36689330; IEA; ISO
- Ace: located in, IDA PMID:23535237; IEA
- Anxa11: is active in, IBA | located in, IDA (part of Sertoli cell) PMID:16127703; IEA; ISO
- Magi2: is active in, IBA | located in, IDA PMID:16870733; IEA; ISO
- Hsf2bp: located in, EXP PMID:23707421; EXP PMID:32845237; IEA
- Fhit: is active in, IBA | located in, IDA PMID:9699672; IEA; ISO
- Zbed3: located in, EXP PMID:19141611; IDA PMID:28992324; IEA
- Map1b: located in, EXP PMID:21288476; IEA
- Cdc42: located in, IDA (part of keratinocyte) PMID:15775979; IDA (part of trophoblast cell) PMID:19796622; EXP PMID:22461490; IEA; 1 more
- Spag8: located in, IDA (part of spermatocyte) PMID:20488182; IDA (part of spermatid) PMID:20488182; IEA
- Pklr: is active in, IBA | located in, IDA (part of erythrocyte) PMID:18698006
- Ntn1: located in, IDA (part of mammary gland epithelium) PMID:18425773; ISS; IEA; ISO
- Ambra1: is active in, IDA PMID:24980959; ISO | located in, IEA; ISO PMID:17589504
- Ccdc69: colocalizes with, IBA
- Usp7: located in, IDA (part of Purkinje cell) PMID:12093161; IDA PMID:39868537; ISS; IEA; 1 more
- Rpl10a: located in, IDA PMID:36517592; NAS PMID:36517592; ISS; IEA; 1 more
- Mapk9: is active in, IDA (part of keratinocyte) PMID:27830702; IBA; IEA; ISO | located in, IMP PMID:29153991; ISS; IEA; ISO
- Ctnnb1: is active in, IPI with Pbxip1 PMID:30659184; IBA | located in, IDA PMID:11731231; IDA PMID:11731265; IDA PMID:12235125; IDA (part of ectodermal cell; part of hindlimb bud) PMID:12923052; 13 more
- Aqp2: located in, IDA (part of renal principal cell; part of collecting duct) PMID:27402760
- Tgtp1: located in, EXP PMID:19285957; IEA
- Tia1 (cytotoxic granule-associated RNA binding protein 1): located in, IDA PMID:11514562; IDA PMID:12388085; EXP PMID:16278295; IEA; 1 more
- Bax: located in, IDA PMID:10464378; IDA (part of heart ventricle) PMID:10486519; IDA (part of taste receptor cell; part of circumvallate papillae) PMID:10931486; IDA (part of substantia nigra pars compacta) PMID:11226327; 6 more
- Mcrs1: located in, EXP PMID:31671403; ISS; IEA; ISO
- Twf2: located in, IEA; ISO; ISO PMID:10406962
- Tmem119: located in, EXP PMID:21239498; IEA
- Dvl3 (dishevelled segment polarity protein 3): located in, IDA (part of embryo) PMID:17005174; IEA
- Limk1: is active in, IBA | located in, IDA PMID:16204183; IDA (part of spermatocyte; part of testis) PMID:16399995; IDA (part of spermatid; part of testis) PMID:16399995; IDA (part of Sertoli cell; part of testis) PMID:16399995; 2 more
- Aqp12: located in, IDA PMID:15809071
- Pdlim7: located in, IDA PMID:15946664; IEA
- Msi1: is active in, IBA | located in, IDA PMID:11588182; IDA (part of sensory epithelial cell; part of cochlear duct) PMID:15076722; IDA (part of sensory epithelial cell; part of cochlear duct epithelium) PMID:15076722; IDA (part of sensory epithelial cell; part of lateral semicircular canal) PMID:15076722; 7 more
- Gps2: located in, IDA PMID:22424771
- Pkp1: is active in, IBA | located in, IDA PMID:27015268; IDA PMID:27033150; IDA PMID:27375112; IDA PMID:29678907; 2 more
- Cd96: located in, IEA; ISO PMID:17847009
- Atl1: located in, IDA PMID:22984613
- Sufu: is active in, IGI with Gli1 PMID:16316410; IGI with Gli2 PMID:16316410; IBA; ISO | located in, EXP PMID:10531011; EXP PMID:16459298; IDA PMID:20360384; IDA PMID:16316410; 4 more
- Rps12: located in, NAS PMID:25901680; ISO
- Tmem135: located in, ISO PMID:21151927
- Hgfac: located in, IDA (part of hepatocyte) PMID:12923239; IEA
- Impa2: is active in, IBA | located in, ISS; IEA; ISO PMID:17068342
- Ucma: is active in, IEA
- Rpl36: located in, IDA PMID:36517592; NAS PMID:36517592; IEA
- Cdk1: located in, EXP PMID:17942597; IEA; ISO | part of, IEA
- Anapc10: located in, IDA (part of spermatocyte) PMID:22190705; IDA (part of spermatogonium) PMID:22190705
- Nlrp14: is active in, IBA | located in, EXP PMID:15590904; IEA
- Eid1: located in, EXP PMID:11964378; IEA; ISO
- Axin1 (axin 1): located in, IDA PMID:11113207; IDA PMID:16601693; EXP PMID:16815997; IDA PMID:18606656; 4 more
- Kdr: located in, IDA (part of bone marrow cell) PMID:22886301; IEA
- Bmal1: located in, EXP PMID:16980631; IDA PMID:20861012; IEA
- Rpl26: located in, IDA PMID:36517592; NAS PMID:36517592; IEA; ISO
- Tipin: located in, IDA PMID:12875843; IEA; ISO
- Trim8: is active in, IEA; ISO | located in, ISO
- Ush1g: located in, IDA PMID:15590703
- Ift20: is active in, IBA | located in, IDA PMID:29690537; IEA
- Ogt: located in, EXP PMID:24563466; TAS PMID:9083067; IEA; ISO
- Tbpl1: located in, IDA PMID:11861477; IDA (part of testis) PMID:15927180; IDA (part of male germ cell) PMID:18418073; IEA
- Myo7a: is active in, IBA | located in, IDA PMID:11023859; IDA PMID:14978221; IDA PMID:15572405; IDA PMID:15590703; 9 more
- Alg13: located in, IDA (part of neuron; part of hippocampus) PMID:30872163; IEA
- Dsp: is active in, IBA | located in, IDA PMID:25733715; IDA PMID:27033150; IDA PMID:27375112; IDA PMID:28507225; 2 more
- Plscr2: located in, IDA PMID:12509439; ISO
- Noct: located in, IDA PMID:20498072; IDA PMID:23449310; IEA
- Ngfr: located in, IDA PMID:19295126; IDA PMID:25433207; ISS; IEA; 1 more
- Wdr47: located in, IDA (part of neuron) PMID:29078390; IEA
- Rgs6: is active in, IBA | located in, EXP PMID:15897264; IEA; ISO
- Rnf31: located in, EXP PMID:14678832; IEA
- Trappc3: located in, NAS PMID:27066478
- Hps4: located in, IEA; ISO; ISS PMID:12756248
- Tdrp: located in, EXP PMID:27069551; ISS; IEA; ISO; 1 more
- Trappc10: located in, NAS PMID:27066478
- Tprg1: is active in, IBA | located in, IDA PMID:18256694; IEA
- Cpeb2: is active in, IBA | located in, IDA PMID:12672660; IEA; ISO
- Tsc2: colocalizes with, ISO | located in, IDA PMID:11741832; IEA; ISO
- Rela: located in, IDA (part of CNS neuron (sensu Vertebrata); part of cerebral cortex) PMID:11567019; IDA (part of macrophage) PMID:12527755; IDA (part of fibroblast) PMID:14961764; IDA PMID:16249387; 8 more | part of, IDA PMID:19557165
- Hnrnpab: located in, IDA PMID:17273560; IEA
- Cdr2: located in, IDA (part of spermatogonium) PMID:9006982
- Dusp14: located in, ISS PMID:18385140
- Vav1: is active in, IBA; IEA; ISO
- Clec3b: located in, IDA (part of islet of Langerhans) PMID:15848710; ISO
- Foxk2: located in, IDA PMID:25402684; IEA
- Slfn2 (schlafen 2): is active in, IDA PMID:19592487 | located in, IEA
- Serpinh1: located in, IDA (part of fibroblast; part of tooth) PMID:8018053
- Ncapg (non-SMC condensin I complex, subunit G): located in, IDA (part of oocyte) PMID:21795393
- Ctdnep1: located in, IDA PMID:23469192; ISS; IEA; ISO
- Slf1: located in, IDA PMID:15632077; IEA
- Cited4: located in, IDA (part of mammary gland) PMID:12504852; ISS; IEA; ISO
- Traf3 (TNF receptor-associated factor 3): is active in, IBA; ISO | located in, EXP PMID:19898473; IEA; ISO
- Smox: is active in, IBA | located in, EXP PMID:14764092; IEA; ISO
- Cdyl: located in, IDA PMID:27932493
- Abhd14a: is active in, IBA | located in, IDA PMID:14667578; IEA
- Thap11: located in, EXP PMID:18585351; IEA; ISO
- Zbtb42: located in, IDA PMID:18262495; IEA
- Trappc5 (trafficking protein particle complex 5): located in, NAS PMID:27066478
- Tcim: located in, IDA PMID:24937306; IEA; ISO
- Agtpbp1: is active in, IBA | located in, IDA PMID:11083920; IEA; ISO
- Unk: located in, EXP PMID:25737280; IEA; ISO
- Nedd1: is active in, IBA | located in, IDA (part of cochlea) PMID:18239929; IEA
- Rpl23: located in, IDA PMID:36517592; NAS PMID:36517592; IEA; ISO
- Prkcb: located in, IDA PMID:12826667; IDA PMID:14613966; IEA; ISO
- Rab4a (RAB4A, member RAS oncogene family): located in, IDA PMID:18656450; ISS; IEA; ISO
- Cldn10: located in, IDA (part of respiratory tract epithelial cell) PMID:18757308
- Slc4a7: located in, IDA PMID:16144965
- Chi3l1: located in, IDA PMID:21546314; IEA
- Ctnna2: located in, EXP PMID:16457793; ISS; IEA; ISO
- Tdrkh: located in, IDA (part of spermatocyte; part of testis) PMID:19918066; IEA
- Eqtn (equatorin, sperm acrosome associated): located in, IDA PMID:16831425; IEA
- Spem1: is active in, IBA | located in, IDA (part of spermatid) PMID:17426145; IEA
- Trim3: located in, IDA PMID:11331580; ISS; IEA; ISO
- Spata2: is active in, IBA | located in, IDA (part of Sertoli cell; part of seminiferous tubule epithelium) PMID:29025062; IEA; ISO
- Tbc1d32: located in, EXP PMID:20159594; IEA
- Cdh13 (cadherin 13): located in, EXP PMID:27834691; IEA; ISO
- Nek4: located in, IDA PMID:10529384; IEA; ISO
- Cdc42ep4: is active in, IBA | located in, IDA PMID:10490598; IEA
- Rps13: located in, NAS PMID:25901680; EXP PMID:36517592; IEA; ISO
- Ccl5: located in, IDA (part of epithelial cell; part of renal tubule) PMID:1375672
- Sh2d4a: is active in, IBA | located in, IDA PMID:17251388; IEA
- Hcfc1: located in, IDA PMID:9990006; IEA; ISO
- Itih4 (inter alpha-trypsin inhibitor, heavy chain 4): located in, IDA (part of hepatocyte) PMID:11803570
- Txnl4a: located in, ISS PMID:18559850
- Ptpn12: is active in, IBA | located in, EXP PMID:12674328; EXP PMID:7772023; IEA
- Eif4g1: located in, IDA PMID:12388085; ISS; IEA; ISO
- Pspc1: located in, EXP PMID:15140795; IEA
- Il13: located in, IDA PMID:11737071
- Cyp2d22: located in, IDA PMID:11032406; ISO
- Atp6v1b2: located in, EXP PMID:15013950; IDA (part of epithelial cell) PMID:17392376; EXP PMID:17898041; IEA; 1 more
- Trim35: is active in, IBA | located in, IDA PMID:12692137; IDA PMID:14662771; IEA; ISO
- Pam16: located in, IDA PMID:12704206
- Hsp90aa1 (heat shock protein 90, alpha (cytosolic), class A member 1): located in, EXP PMID:11751894; IDA PMID:17908927; EXP PMID:22431752; IDA PMID:27496612; 4 more
- Gfap: located in, IDA (part of neuron; part of brain) PMID:11064363; IDA (part of brain) PMID:11834298; IDA (part of astrocyte) PMID:12074840; IDA PMID:15965470; 6 more
- Dot1l: located in, IDA PMID:20427473; IEA
- Actr2: located in, ISS; IEA; ISO; ISO PMID:22684256
- Omp (olfactory marker protein): located in, IDA PMID:12911636; IEA; ISO
- Wwtr1: located in, IDA PMID:11118213; IDA PMID:16099986; EXP PMID:21145499; IEA; 1 more
- Foxo1: located in, IDA PMID:12488434; IDA PMID:12857750; IDA (part of endothelial cell; part of liver) PMID:16027169; IDA PMID:17681146; 8 more
- Fhl3: located in, EXP PMID:17363903; IEA
- Dpysl5: located in, IPI with PR:O35098 PMID:11069615; IEA
- Lats2 (large tumor suppressor 2): is active in, IEA; ISO | located in, EXP PMID:15343267; IEA
- Rbm44: located in, IDA PMID:21364893; IEA
- Dync1i2: located in, EXP PMID:28619825; IEA
- Ndc80: located in, IDA (existence overlaps meiotic G2 phase) PMID:23541922
- Rnf151: located in, EXP PMID:17577571; IEA
- Kat5: located in, EXP PMID:28694333; ISS; IEA; ISO
- Bloc1s3: located in, IDA PMID:15265785; IEA
- Trim25: is active in, IEA; ISO | located in, IDA PMID:11331580; ISS; IEA
- Htr1b (5-hydroxytryptamine (serotonin) receptor 1B): located in, IDA PMID:17325130
- Trim21: is active in, IBA; ISO | located in, IDA PMID:11331580; EXP PMID:17579016; ISS; IEA; 1 more
- Has3: part of, IDA PMID:24057227
- Malrd1: located in, IDA (part of enterocyte; part of ileum) PMID:23747249; IEA
- Ttpa: located in, TAS PMID:11076932; TAS PMID:11095717; IEA
- Casp2: is active in, IBA | located in, IDA (part of taste receptor cell; part of taste bud) PMID:10931486
- Ovca2: is active in, IBA | located in, IDA PMID:11527402; IEA; ISO
- Ifitm3: located in, IDA (part of blood cell; part of mouse) PMID:23639725; IDA (part of endothelial cell; part of mouse) PMID:23639725; IDA (part of primitive streak) PMID:23639725; IDA (part of allantois) PMID:23639725; 2 more
- Ppp4r3a (protein phosphatase 4 regulatory subunit 3A): located in, IDA (part of liver) PMID:20876121; IEA
- Igf2bp1 (insulin-like growth factor 2 mRNA binding protein 1): is active in, IBA | located in, EXP PMID:12921532; IEA; ISO
- Mlxipl: located in, IDA PMID:15163635; EXP PMID:22466288; IDA PMID:22466288; IEA
- Pecam1: located in, IDA PMID:20724702; IEA
- Vcl: is active in, IBA | located in, IDA PMID:24036928
- Tfe3: located in, IMP (part of nephron tubule) PMID:21209915; ISO
- Sh3bp5: located in, IC PMID:10339589
- Fndc1: located in, ISO PMID:19723622
- Ikbkb: is active in, IBA; ISO | located in, TAS PMID:9597130; ISS; IEA; ISO
- Stac3: located in, EXP PMID:28112192; EXP PMID:29467163; IEA
- Fbxo22 (F-box protein 22): located in, IDA PMID:19319192; ISO
- Lcp1: is active in, IBA | located in, IDA (part of microglial cell) PMID:14756805; ISO
- Usp18: is active in, IEA; ISO | located in, ISO
- Rpl24: located in, IDA PMID:36517592; NAS PMID:36517592; IEA; ISO
- Pou4f1: located in, IDA PMID:17668438; IEA
- Asb6: located in, EXP PMID:15231829; IEA
- Tsc1: is active in, ISO | located in, IDA PMID:11741832; IDA PMID:16286931; ISO
- Dct: located in, IDA PMID:21610032
- Rwdd1: is active in, IBA | located in, IDA PMID:18761815; IEA
- Serpinb6a: is active in, IBA | located in, IDA PMID:17761692; IDA PMID:20451170; IEA; ISO
- Lgals3: is active in, IBA | located in, IDA PMID:10745073; IDA PMID:11856751; ISO; ISS; 1 more
- Psma2: is active in, IEA; ISO | located in, EXP PMID:22078707; IEA; ISO
- Celf6: is active in, IBA | located in, IDA (part of serotonergic neuron; part of brain) PMID:23407934; IEA
- Tshb: located in, IDA (part of thyrotroph; part of future adenohypophysis) PMID:16806148
- Tex22 (testis expressed gene 22): located in, IDA PMID:12359214; IEA
- Adam10: located in, EXP PMID:30463011; IEA; ISO
- Dusp16: located in, ISO; ISO PMID:11489891
- Stk3: is active in, IBA; ISO | located in, IDA PMID:11805089; EXP PMID:21145499; IEA; ISO
- Trim16: located in, IDA PMID:11919186; ISS; IEA; ISO
- Stard7: located in, IDA PMID:25980009
- Hebp1: located in, IDA PMID:10640688; IDA PMID:12413491; IEA
- Trappc1: located in, NAS PMID:27066478
- Ulk1: is active in, IBA; ISO | located in, IDA (part of granule cell; part of cerebellum) PMID:10624947
- Mapt: located in, IDA (part of CNS neuron (sensu Vertebrata); part of hippocampus) PMID:20338169; ISS; ISO
- Hmcn1: located in, EXP PMID:17015624; IDA PMID:29488390; IEA
- Tiam2: located in, IDA PMID:11707441; EXP PMID:14550769; IEA
- Zfp42: located in, IDA PMID:21530438; ISO
- Tars3: located in, IDA PMID:29579307; IEA
- Pxk: is active in, IBA | located in, IDA PMID:16135750; ISS; IEA; ISO
- Crip3: located in, IDA PMID:11713292; IEA

GO term: cytoplasm
The contents of a cell excluding the plasma membrane and nucleus, but including other subcellular structures.
Identifier: GO:0005737
Parent terms: is a cellular anatomical structure; part of intracellular anatomical structure
Child terms with annotated genes: cytoplasmic ubiquitin ligase complex (18); protein phosphatase type 1 complex (22); cytoplasmic exosome (RNase complex) (14); cytoplasmic cyclin-dependent protein kinase holoenzyme complex (2); phagophore assembly site (38); polkadots (2); mitochondrion (1989); vacuole (755); endoplasmic reticulum (2084); endoplasmic reticulum-Golgi intermediate compartment (117); Golgi apparatus (1604); cytosol (4562); eukaryotic translation initiation factor 2 complex (6); eukaryotic translation initiation factor 2B complex (5); eukaryotic translation initiation factor 3 complex (15); eukaryotic translation elongation factor 1 complex (3); nascent polypeptide-associated complex (3); cytoplasmic microtubule (132); neurofilament (13); cell cortex (367); acetolactate synthase complex (1); phosphorylase kinase complex (5); protein farnesyltransferase complex (2); Rab-protein geranylgeranyltransferase complex (4); phenylalanine-tRNA ligase complex (2); sulfate adenylyltransferase complex (ATP) (1); eukaryotic translation initiation factor 4F complex (10); sarcoplasm (101); glutamate-cysteine ligase complex (2); translation release factor complex (3); membrane coat (102); SNARE complex (48); SCAR complex (11); PAN complex (2); cytoplasmic vesicle (2322); N-terminal protein acetyltransferase complex (11); G-protein beta/gamma-subunit complex (2); mitochondrial cloud (1); Atg12-Atg5-Atg16 complex (6); proteasome storage granule (2); methylosome (14); pICln-Sm protein complex (6); SMN-Sm protein complex (17); Scrib-APC-beta-catenin complex (3); keratohyalin granule (4); cytoplasmic ribonucleoprotein granule (275); UFD1-NPL4 complex (2); microbody (158); glycogen granule (8); RAVE complex (3); contractile muscle fiber (268); multi-eIF complex (2); translation initiation ternary complex (1); tricarboxylic acid cycle heteromeric enzyme complex (13); electron transfer flavoprotein complex (3); perinuclear region of cytoplasm (907); signal recognition particle (23); Ski complex (3); germ plasm (26); yolk (1)
